Relations of Homo sapiens SDR42E1 in curated interaction databases, through Pathway Commons

SDR42E1 interacts with SRPK2 (IntAct/BioGRID) [PMID 23602568].